ZFX (zinc finger protein X-linked)
Homo sapiens, ChEA3, GTEx co-expression library

Content: the 300 genes whose expression follows the factor's most closely across GTEx samples

Co-expressed genes (300):
SMAD4, VEZF1, XIST, DET1, CWC22, STAG1, EPC1, ZNF354C, GTF2IRD2B, ZNF70, ATF1, PCMTD1, YTHDF3, LATS1, NEK9, ZNF322, CASP8AP2, FHIP2A, THRAP3, ABRAXAS1, KATNB1, RPS6KB1, PRIMPOL, CAPN7, MITF,
ATP6V1F, GTF2IRD2, GABPA, CGGBP1, HCG11, MYNN, OTUB1, TRMT13, ZXDA, PBRM1, EPC2, ZSCAN21, ANO6, ERCC6L2, ICE2, TOR1AIP1, ZNF644, ZC3H7A, SOS1, ZCCHC4, ZNF234, SNRNP48, MTX3, SNX13, EIF2S3,
SMYD4, ARPC5L, LSM14A, CDC73, HELZ, ICE1, PAK6, USP9X, GCFC2, DDX3X, PHC3, SETD7, KLHL20, TRIP11, PTAR1, BTBD7, STK3, LYSMD3, STAG2, CSTPP1, N4BP2L2, SCAF11, SLC30A6, ZNF527, HELQ,
WASHC4, DDA1, ARNT, ZNF397, RYK, ZNF197, ZNF639, ZNF383, DDX59, TAF1, TEAD1, TSTD2, PYGO1, EIF4B, KRR1, ZNF507, SMC1A, FNDC10, TAB2, ZNF765, MAVS, ZNF343, JPX, METAP1D, HOXA10,
LIPT1, PCGF6, MAP3K20, GAS2L1, FBXL4, SHPRH, UTP23, PIK3CA, ABCC9, ZNF181, BNIP2, FBXL19, TIGD7, CUL5, RAP2C-AS1, ZNF148, SPTBN2, EML2, MKLN1, TMSB4Y, ZBTB8A, ZNF619, CHCHD6, CLCC1, ZNF45,
MCPH1, ATP6V0C, ARF3, SMARCE1, UBR1, CNBP, CDKAL1, ZNF347, RERE, SMC5, ZNF480, RPRD2, ACOT7, THAP1, MCM3AP, PRP4K, ZNF502, THUMPD1, KDM5C, SVIL, ADPRM, MBNL1, RSL1D1, TYW1, BNC2,
EMSY, DNAJC13, WDCP, PPP6R3, NFIC, DTWD1, ZNF32-AS2, RRP15, PRKCZ, AFF1, FOXO1, PM20D2, COX6A1, PBX1, ARHGAP6, DYNLL1, DDX19A, DNAJC5, NXN, THAP6, UBR2, EIF1AX, SEC24B, PLEKHB2, ING3,
FAM133B, TXLNG, CCNG1, ARHGEF4, SETBP1, ZMYM1, TRPM7, CRNKL1, ZNF558, TSHZ3, MED17, CWF19L2, RNFT2, TTC21B, CEP89, IRS1, PIN1, CNTLN, SIX5, TAS2R20, ZNF17, RANGAP1, CSDE1, IMMP2L, TTC33,
VPS13B, TTTY15, TOLLIP, EVI5L, IPO7, RRN3, COPS2, DEK, EIF2D, DM1-AS, SP4, ZNF407, HIPK3, ZNF678, FBXL12, NIPBL, ZNF501, C10orf143, USP9Y, SMAD5, HMOX2, ARID5B, PPFIA3, ZNF791, ABCB10,
PRXL2B, ZNF225, PPIG, NRIP1, ABCB9, ZNF280D, AP4E1, ZBTB26, USF3, EIPR1, WDR70, BSCL2, NHLRC2, ZNF879, DDX6, MTREX, UBE4A, MLXIP, CELSR2, ALKBH8, LINC00910, IGSF8, ZKSCAN3, NR4A2, NOL8,
FOXO3, RIOK2, PNMA3, KDM6A, CFAP20, ZNF84, FYCO1, PPP2R2C, ZZZ3, KIN, ZBTB1, TTF1, AR, SENP7, CEBPZ, UPF2, PHIP, ZNF805, ZNF333, ASNSD1, ZNF180, PHF3, AMER1, STRN3, KAT6B,
MLF2, DBR1, NUP160, CREBBP, PODXL2, EVC2, DESI1, GAS1RR, ALKBH1, TUBD1, DHX29, PITPNM1, GIT1, RNF187, USO1, CCDC174, ZNF674, TRIM32, ZKSCAN8, MTO1, SEPTIN5, NHEJ1, HMGN4, DDX46, ABHD8
